GO term: positive regulation of regulated secretory pathway
Species: Macaca mulatta
Database: Gene Ontology annotations
Description: Any process that activates or increases the frequency, rate or extent of regulated secretory pathway.
Identifier: GO:1903307
Synonyms: up regulation of regulated secretory pathway; up-regulation of regulated secretory pathway; upregulation of regulated secretory pathway
Parent terms: is a positive regulation of exocytosis; is a regulation of regulated secretory pathway
Regulates: positively regulates regulated exocytosis
Child terms with annotated genes: positive regulation of leukocyte degranulation (13); positive regulation of calcium ion-dependent exocytosis (10); positive regulation of synaptic vesicle exocytosis (2)
Aspect: biological process
Evidence codes: IEA electronic annotation

Genes annotated directly: involved in, IEA (4):
RAB3D, RAB15, UNC13D, RAB3A

Further genes annotated to more specific terms (24):
AP1G1 CACNA1G CACNA1H CACNA1I CD177 DOC2A DOC2B DOC2G F2RL1 FGR HYAL3 ITGAM ITGB2 KLRC2 MAMU-F NLGN1 PLA2G3 RPH3A RPH3AL SNX4 SPHK2 SYT1 VAMP7 VAMP8
